# Amplification and Expansion of Oncogenic Pathways as Metastatic Traits

Organism: Homo sapiens
Source: miEAA, miRPathDB WikiPathways mature

microRNAs (20):
hsa-miR-1-5p, hsa-miR-296-5p, hsa-miR-429, hsa-miR-34a-5p, hsa-miR-200c-3p, hsa-miR-410-3p, hsa-miR-26a-1-3p, hsa-miR-126-3p, hsa-miR-200b-3p, hsa-miR-139-5p, hsa-miR-145-5p, hsa-miR-101-3p, hsa-miR-200a-3p, hsa-miR-146a-5p, hsa-miR-204-5p, hsa-miR-29b-3p, hsa-miR-205-5p, hsa-miR-199a-5p, hsa-miR-449a, hsa-miR-23b-3p
